microRNA set: SON
Species: Homo sapiens
Database: miEAA, miRTarBase mature

microRNAs (120):
hsa-miR-374b-5p, hsa-miR-5692a, hsa-miR-302a-3p, hsa-miR-548az-5p, hsa-miR-18a-5p, hsa-miR-106b-5p, hsa-miR-3678-3p, hsa-miR-4804-3p, hsa-miR-10b-5p, hsa-miR-5590-3p, hsa-miR-520d-3p, hsa-miR-324-3p, hsa-miR-375-3p, hsa-miR-142-5p, hsa-miR-3529-3p, hsa-miR-3916, hsa-miR-100-3p, hsa-miR-340-5p, hsa-miR-3140-3p, hsa-miR-1295b-5p, hsa-miR-3133, hsa-miR-4666a-3p, hsa-miR-555, hsa-miR-3163, hsa-miR-103a-3p,
hsa-miR-6859-5p, hsa-miR-208b-5p, hsa-miR-519d-3p, hsa-miR-130b-3p, hsa-miR-526b-3p, hsa-miR-3199, hsa-miR-574-5p, hsa-miR-584-5p, hsa-miR-758-5p, hsa-miR-3125, hsa-miR-548n, hsa-miR-8052, hsa-miR-6887-5p, hsa-miR-561-3p, hsa-miR-8070, hsa-miR-30a-5p, hsa-miR-4422, hsa-miR-302c-3p, hsa-miR-6867-5p, hsa-miR-222-3p, hsa-miR-106a-5p, hsa-miR-34a-5p, hsa-miR-1912-3p, hsa-miR-4716-3p, hsa-miR-520b-3p,
hsa-miR-93-5p, hsa-miR-520a-3p, hsa-miR-16-5p, hsa-miR-20b-5p, hsa-miR-4289, hsa-miR-583, hsa-miR-372-3p, hsa-miR-1229-5p, hsa-miR-548at-3p, hsa-miR-455-3p, hsa-miR-760, hsa-miR-548ay-3p, hsa-miR-6739-3p, hsa-miR-3180-5p, hsa-miR-302b-3p, hsa-miR-548aa, hsa-miR-6795-5p, hsa-miR-4311, hsa-miR-135b-3p, hsa-miR-10a-5p, hsa-miR-520e-3p, hsa-miR-153-5p, hsa-miR-21-3p, hsa-miR-203a-3p, hsa-miR-6805-5p,
hsa-miR-548as-3p, hsa-miR-3919, hsa-miR-122b-3p, hsa-miR-186-5p, hsa-miR-633, hsa-miR-302e, hsa-miR-7849-3p, hsa-miR-4795-3p, hsa-miR-4282, hsa-miR-551b-5p, hsa-miR-1276, hsa-miR-548c-3p, hsa-miR-20a-5p, hsa-miR-580-5p, hsa-miR-520f-3p, hsa-miR-373-3p, hsa-miR-4278, hsa-miR-361-5p, hsa-miR-2467-3p, hsa-miR-548t-5p, hsa-miR-1225-5p, hsa-miR-1301-3p, hsa-miR-6794-5p, hsa-miR-520a-5p, hsa-miR-4766-5p,
hsa-miR-218-2-3p, hsa-miR-510-3p, hsa-miR-4652-5p, hsa-miR-548at-5p, hsa-miR-548ap-3p, hsa-let-7b-5p, hsa-miR-412-3p, hsa-miR-520c-3p, hsa-miR-548t-3p, hsa-miR-6732-5p, hsa-miR-126-5p, hsa-miR-17-5p, hsa-miR-208a-5p, hsa-miR-6732-3p, hsa-miR-1303, hsa-miR-19b-3p, hsa-miR-4720-3p, hsa-miR-525-5p, hsa-miR-548e-5p, hsa-miR-302d-3p
